spliceosomal complex
Candida parapsilosis CDC317, Gene Ontology annotations

Any of a series of ribonucleoprotein complexes that contain snRNA(s) and small nuclear ribonucleoproteins (snRNPs), and are formed sequentially during the spliceosomal splicing of one or more substrate RNAs, and which also contain the RNA substrate(s) from the initial target RNAs of splicing, the splicing intermediate RNA(s), to the final RNA products. During cis-splicing, the initial target RNA is a single, contiguous RNA transcript, whether mRNA, snoRNA, etc., and the released products are a spliced RNA and an excised intron, generally as a lariat structure. During trans-splicing, there are two initial substrate RNAs, the spliced leader RNA and a pre-mRNA.

Identifier: GO:0005681
Synonyms: spliceosome complex
Parent terms: is a nuclear protein-containing complex; is a ribonucleoprotein complex
Child terms with annotated genes: U2-type spliceosomal complex (6); prespliceosome (2); catalytic step 2 spliceosome (1); post-mRNA release spliceosomal complex (13)
Aspect: cellular component
Evidence codes: IEA electronic annotation

Genes annotated directly: part of, IEA (18):
CPAR2_211300, PRP8, PRP45, CPAR2_401770, CPAR2_504160, CPAR2_202740, CPAR2_501980, CPAR2_202020, CPAR2_407860, SMD3, CPAR2_213580, SMD2, CPAR2_210800, ISY1, CPAR2_807940, CPAR2_207820, CPAR2_303430, BUD31

Further genes annotated to more specific terms (7):
CPAR2_503680 CPAR2_201390 CPAR2_108740 CPAR2_212240 CPAR2_108080 HSP60 SSA2
